# monoatomic ion channel complex

Organism: Xenopus tropicalis
Source: Gene Ontology annotations
Aspect: cellular component
Evidence codes: IEA electronic annotation; ISS sequence or structural similarity

A protein complex that spans a membrane and forms a water-filled channel across the phospholipid bilayer allowing selective monoatomic ion transport down its electrochemical gradient.

Genes annotated directly (3):
- cacna1c (calcium channel, voltage-dependent, L type, alpha 1C subunit): part of, IEA
- cacna1s (calcium channel, voltage-dependent, L type, alpha 1S subunit): part of, IEA
- lrrc8e (leucine rich repeat containing 8 VRAC subunit E): part of, ISS

Further genes annotated to more specific terms (174):
abcb8, abhd6, amigo1, atp5f1a, atp5f1b, atp5f1c, atp5f1d, atp5f1e, atp5mc2, atp5mc3, atp5me, atp5mf, atp5mg, atp5pd, atp5pf, atp5po, ATP6, cachd1, cacna1a, cacna1b, cacna1e, cacna1f, cacna1g, cacna1h, cacna1i,
cacna2d1, cacna2d2, cacna2d3, cacna2d4, cacnb1, cacnb2, cacnb3, cacnb4, cacng1, cacng2, cacng3, cacng4, cacng5, cacng6, cacng7, cacng8, cftr, chrna1, chrna4, chrna5, chrna6, chrna7, chrna9, chrnb1, chrnb2,
chrnb3, chrnb4, chrnd, chrne, chrng, clcn7, cnga1, cnga2, cnga3, cnga4, cngb1, cngb3, dpp10, dpp6, dvl1, gria1, gria2, gria3, gria4, grid1, grid2, grik1, grik2, grik3, grik4,
grik5, grik5l, grin1, grin2a, grin2b, grin2c, grin2d, hcn1, hcn2, hcn4, kcna1, kcna10, kcna2, kcna3, kcna4, kcna5, kcna6, kcna7, kcnab1, kcnab2, kcnab3, kcnb1, kcnb2, kcnc1, kcnc2,
kcnc4, kcnd1, kcnd2, kcnd3, kcne1, kcnf1, kcng1, kcng2, kcng3, kcng4, kcnh1, kcnh5, kcnip1, kcnip2, kcnip3, kcnip4, kcnmb1, kcnmb2, kcnmb3, kcnmb4, kcnq1, kcnq2, kcnq3, kcnq4, kcnq5,
kcns1, kcns2, kcns3, kcnv1, kcnv2, LOC100487782, LOC100492908, LOC100493708, LOC100494007, LOC100496654, LOC100497714, LOC101732933, lrrc52, mcu, mcub, micu1, micu2, micu3, mt-atp6, mtnap1, scn1a, scn1b, scn2a, scn2b, scn3a,
scn3b, scn4a, scn4b, scn5a, scn8a, scnn1a, scnn1b, scnn1g, shisa6, shisa8, shisa9, smdt1, stac3, trpc1, trpc2, trpc3, trpc4, trpc5, trpc6, ttyh3, unc80, vwc2, vwc2l, vwc2l.2

Identifier: GO:0034702
Parent terms: is a transmembrane transporter complex
Child terms with annotated genes: acetylcholine-gated channel complex (15); ionotropic glutamate receptor complex (30); cation channel complex (135); chloride channel complex (3)
